Organism: Canis lupus familiaris
Source: Gene Ontology annotations
Aspect: biological process
Evidence codes: IBA biological aspect of ancestor; IEA electronic annotation

Genes annotated directly (1):
- RSRC1 (arginine and serine rich coiled-coil 1): involved in, IEA; IBA

Genes annotated directly: involved in, IEA (11):
A0A8I3PLW9, SLU7, CDK13, BCLAF3, PUF60, HNRNPU, SCNM1, PQBP1, SRSF6, STRAP, DHX9

Genes annotated directly: involved in, IBA; IEA (5):
- DDX17 (DEAD-box helicase 17)
- DDX5 (DEAD-box helicase 5)
- HNRNPUL1 (heterogeneous nuclear ribonucleoprotein U like 1)
- HNRNPUL2 (heterogeneous nuclear ribonucleoprotein U like 2)
- RBM17 (RNA binding motif protein 17)

Genes annotated directly: involved in, IBA (4):
- A0A8I3NZ01
- CLASRP (CLK4 associating serine/arginine rich protein)
- SFPQ (splicing factor proline and glutamine rich)
- SFSWAP (splicing factor SWAP)

GO term: alternative mRNA splicing, via spliceosome
The process of generating multiple mRNA molecules from a given set of exons by differential use of exons from the primary transcript(s) to form multiple mature mRNAs that vary in their exon composition.
Identifier: GO:0000380
Synonyms: alternative nuclear mRNA splicing, via spliceosome
Parent terms: is a mRNA splicing, via spliceosome
